Compound: PIROXICAM
Species: Homo sapiens
Database: Probes & Drugs

Targets (16):
- ALOX15 (arachidonate 15-lipoxygenase): biochemical pActivity 4.7
- BLM (BLM RecQ like helicase): biochemical pActivity 8.05
- CHRM1 (cholinergic receptor muscarinic 1): biochemical pActivity 5.5
- CYP1A2 (cytochrome P450 family 1 subfamily A member 2): biochemical pActivity 4.7
- CYP2C19 (cytochrome P450 family 2 subfamily C member 19): biochemical pActivity 5.2
- CYP2C9 (cytochrome P450 family 2 subfamily C member 9): biochemical pActivity 4.9
- CYP2D6 (cytochrome P450 family 2 subfamily D member 6 (gene/pseudogene)): biochemical pActivity 4.6
- CYP3A4 (cytochrome P450 family 3 subfamily A member 4): biochemical pActivity 5.9
- FFP: biochemical pActivity 4.45
- KDM4E (lysine demethylase 4E): biochemical pActivity 4.6
- MAPK1 (mitogen-activated protein kinase 1): biochemical pActivity 4.4
- NFKB1 (nuclear factor kappa B subunit 1): biochemical pActivity 8.0
- PTGS1 (prostaglandin-endoperoxide synthase 1): inhibitor; biochemical pActivity 5.89; cellular pActivity 5.88
- PTGS2 (prostaglandin-endoperoxide synthase 2): inhibitor; biochemical pActivity 4.05
- SLC22A6 (solute carrier family 22 member 6): cellular pActivity 4.7
- SLC22A8 (solute carrier family 22 member 8): cellular pActivity 5.31
